Organism: Homo sapiens
Source: ChEA3, GTEx co-expression library
Content: the 300 genes whose expression follows the factor's most closely across GTEx samples

Co-expressed genes (300):
PNMA1, DNAJC18, DNAL1, AMZ2P1, TCEA2, NOL4, GNL1, CFAP36, SERP2, HDGFL3, SRSF12, MAP6, NUDT11, ERICH3, TRIM37, CALM2, ABI2, CCDC181, GRIK5, TCEAL5, BRD3OS, IQCE, ZNF667-AS1, ABHD8, IFT38,
NRSN2, CEP15, BSCL2, GET1, AP2B1, ARL3, FAM169A, CNNM1, CSMD1, WASF1, HABP4, FAM184A, NYAP1, KIF3A, RNFT2, NME5, MORN4, PNMA8A, SYT16, ARL6, ARHGAP33, ARHGAP35, CBX1, FRS3, TCEAL2,
CSMD3, NR2F1-AS1, EHMT2, FAM135B, ATAT1, FAM216A, USP11, MAP9, MPP2, CHCHD6, EVI5L, PPP4R4, MAPK10, NUDT10, DDX25, CLIP3, ZNF610, KIF3B, ABCB9, ANKRD19P, ACSL6, DYNLT2B, DZIP3, ZFHX2, DISP3,
TNPO2, RIMS4, MIMT1, DLG4, PHYHIPL, CRMP1, SPIN1, GDAP1, MAGEH1, BEX1, CELF4, BEX4, CTNNA2, PJA1, PCYT1B, FMN2, CCDC92, DCLK2, ZNF428, BRSK1, ULK2, FRRS1L, PODXL2, CNRIP1, AP3M2,
ICA1L, ARAF, CELF5, KLHDC9, TCEAL6, CCDC88A, LSAMP, SEPTIN3, TSPYL4, DOC2A, FBLL1, B4GALNT4, LRRC4B, REEP2, PPFIA2, MAP2, NAP1L3, APBA1, SCN3A, GPRASP3, KIF1A, ADGRB3, GABBR1, GPRASP2, PIN1,
ASTN1, KCNQ2, NALF1, TERF2IP, BEX3, STMN3, KIF5C, SNPH, LNP1, CPT1C, FBXL2, NAT14, HPCAL4, KCTD13, ANKRD45, CDIP1, STMN1, TMEM9, LANCL2, PIANP, TRMT2B, ERI3, BTBD8, PARD6A, WASF3,
ARNT2, RPGRIP1L, DCTN1, GIT1, GDAP1L1, TMEM130, KHDC1, JPH4, KLHDC3, GRIA2, ZFR2, PDXK, ATCAY, PPP2R2B, ASRGL1, FZD3, CSRNP2, CSRNP3, ZIM2-AS1, KCNIP4, MAP7D2, CALM3, DLGAP2, CASKIN1, GNAO1,
PREPL, JPH3, GDI1, AZIN2, IDS, BMERB1, NCS1, LINC01649, BEX2, CASC2, LZTFL1, MORF4L1, RCN2, SORCS3, SCAMP5, B4GAT1, NT5C3B, DENND6B, CSMD2, PNMA3, TUBG2, AGAP1, PNMA2, CACNG7, MSI1,
NRSN1, TCEAL7, EID2B, ATP9A, ZNF391, PDZD4, ASIC2, CCDC184, FAM133A, KIAA0319, FAM120A2P, MAPK8IP2, ELFN2, MATR3, FAM168A, CTNND2, KCNIP1, ZNF415, TMEM59L, ARL6IP1, STK32C, ZC3H12B, PACSIN1, TTBK1, SSX2IP,
PTPRA, DPF1, MEGF8, ELAVL2, TAGLN3, RND2, RFX4, AMZ2, LRRTM3, FAIM2, SRPK2, PRNP, WDR17, NLGN1, COPRS, MRFAP1, GDPD1, MYT1L, CDK20, CPE, PHF24, MAGEE1, CIBAR1, BRINP1, TLCD3B,
ANKRD13B, PLPPR5, NRCAM, FSD1, HAR1B, SEZ6L, BTRC, SNTG1, PRKACB, MTA3, FBXO41, IQCK, SV2A, GPM6A, MAP1A, LRRTM2, COL20A1, KIF3C, SMIM10L2B, SLC22A17, NAP1L5, CDKL2, PPIL6, CNTN1, ASPNAT,
FAM171B, CADM2, RGS7, AKAP11, NCAM2, BEX5, RALYL, CPNE6, YWHAE, KIFAP3, PURG, SNAP25-AS1, DLGAP3, AJAP1, CFAP90, VAMP2, SCG3, CACNA1B, SHANK1, MIR9-3HG, CDC42BPA, MAP3K10, IFT46, TSPYL3, INPP5F

Transcription factor: DZIP1 (DAZ interacting zinc finger protein 1)
